free fatty acid 2-hydroxylase activity
Rattus norvegicus, Gene Ontology annotations

Catalysis of the reaction: a 1,2-saturated fatty acid + 2 Fe(II)-[cytochrome b5] + 2 H+ + O2 = a (R)-2-hydroxy fatty acid + 2 Fe(III)-[cytochrome b5] + H2O. Note that the substrate is a free fatty acid, not a fatty acyl chain within a sphingolipid.

Identifier: GO:0120520
Parent terms: is a fatty acid 2-hydroxylase activity
Aspect: molecular function
Evidence codes: IEA electronic annotation; ISO sequence orthology

Genes annotated directly (1):
- Fa2h (fatty acid 2-hydroxylase): enables, IEA; ISO
